Organism: Homo sapiens
Source: Enrichr library ProteomicsDB 2020
Set type: proteins with high abundance in a cell line or tissue by mass spectrometry
Resource: https://www.proteomicsdb.org/

Genes (514):
TMED5, SGSH, ITGB8, SERINC3, NDUFS5, H1-0, GGH, MRPL57, ARG2, METTL1, SLC38A2, PKLR, CLMN, GABARAPL1, MOGS, ECI1, SARDH, FTL, APMAP, ANK2, YIF1A, GALM, TUT4, BCAM, JAGN1,
SULT1A3, SFXN5, CCNH, PIPOX, ATL2, ACO2, PDIA5, ENO2, PROX1, HIGD2A, ADI1, PEBP1, NIPA1, KANK1, AIFM1, HSPD1, TGFBR2, TPP1, XYLB, STRN3, EHBP1, PECR, HSD17B7, DPP4, GUF1,
RPL10A, ITPA, NAT14, CTH, ECI2, DHCR24, MARS2, RGL2, LMTK2, COX20, TMEM131, NUBPL, ZMIZ1, ALDH3A2, LIPA, POLI, MANBA, FUCA2, NT5E, FBXO22, ZBTB2, CTSA, EPB41L5, TTC21B, TSN,
DTNB, QSOX2, MRPS22, MRS2, ADH6, SDF2, POR, CPVL, MRPL51, TUBAL3, PSMG4, DUSP11, AATF, HRAS, NAPB, AK3, LRIF1, DUSP12, PSAT1, SLC30A1, ETF1, COG2, TECR, SLC2A1, TNRC18,
MT-ND2, ACSS3, ACY1, DRG1, PRDX2, LMAN2L, NCEH1, TMED2, RPN1, GLS, PSMF1, SERPINF1, CYP20A1, ACSS1, UBE2B, HNMT, LATS1, P4HB, PDF, NOP56, GRPEL1, RHOB, SPTBN1, SLC25A15, SLC25A4,
DDAH1, EMG1, RPS8, NANS, NDUFS4, KRT23, REEP3, MAPK1, CLN5, CBFA2T2, SLC35A3, TMEM120A, KIAA0319L, ENPP1, SDC2, STAU1, ABCD3, TSPYL1, CPD, TNRC6C, OXNAD1, PNPO, FBXO2, ADH5, NOP58,
MACROH2A2, MAPK8, ACAT2, CASZ1, PHF12, NHLRC3, CTSD, KDM6A, RBKS, SIK2, AFP, PAFAH1B2, STT3A, COX19, SENP2, ASRGL1, BARD1, LTN1, LPIN2, COPS2, ARSB, HDAC8, MRPS30, FITM2, CTNNAL1,
RMDN2, MAOB, TRPC4AP, TUFM, C2orf72, PLXNB1, TRERF1, AKR1C3, TEX10, PPM1H, FBXL15, RNF149, ISYNA1, MGST1, SLC25A10, AGO3, POLR1D, GOLGA7, ACP1, ERP29, SUB1, PSAP, NGEF, SLC61A1, CCT6A,
ZBTB25, PSMD11, CNRIP1, DOCK4, LARP6, ALDH18A1, COBLL1, ARHGAP39, DGAT1, SEPHS2, GDPD1, ATP1B1, RPTOR, SERPINA1, POLRMT, HADHB, LRPAP1, PTRHD1, ARF4, RPN2, PPIF, GPT2, LAMA5, MTCH2, TRIM27,
EEF1E1, PON2, STARD13, PTP4A1, NME2P1, LAMB1, PLCH1, CTNNBIP1, ULK1, TMED7, PSME1, SCFD1, AKR1C2, FARP1, HNF4A, GLUD1, RPS10, SGF29, CDC37, EXTL2, PLXNA2, RPRD1B, TBX3, A2M, PCBD2,
PC, BKGD, PDXDC1, USP40, VSNL1, RMND1, HEXB, PRKAB2, PUS10, XRCC6, CES1, NDEL1, GCLC, PYGL, FCER1G, DNAJC16, IGF2BP1, ATG9A, SREBF2, SMARCA1, MLEC, KARS1, AKR1B10, ALAD, SLC7A2,
FAM177A1, FER, ETFB, MRPL33, PHLDA1, PNPLA8, SNRNP35, RSPRY1, CLGN, ARSA, NDUFAF5, GALNS, TANC2, FBL, RAB17, TNS3, THOC6, EDEM3, ALG2, APOA1, CYP27A1, TTC38, CHD6, GPX2, IKBIP,
MTFMT, EML4, ARHGEF10L, IGF2BP2, MT-ATP6, ABCB1, PDIA6, PCK2, BAP1, APOB, MRPS17, SNTB1, SLC23A2, HSD17B11, HADHA, HSD17B2, PTPRK, EPHX1, ZBED1, TPCN1, ALDH6A1, OLA1, SOD2, C1GALT1C1, SNX7,
GLT8D1, FNTB, SARS1, SLC25A13, RARS1, NUCB2, HGD, ZNF593, PRDX3, GNA11, PSENEN, UFM1, PEG10, PDPK1, HINT1, TMEM135, FBXO11, MRPL42, LYST, GSTT1, GLB1, ALG1, MTX3, REEP6, ACSM3,
CERS6, PHKG2, RAB10, SNX14, LMAN1, NGDN, MTHFS, PDCD6, ALDH1A1, SPAG9, CSNK2A2, SSR4, AMBP, SQLE, FAAP100, BOLA2B, DLAT, RPS6KA3, FAM169A, MPST, AIFM2, GGPS1, BCOR, EML1, PCYOX1,
ERO1A, REST, TIMM9, GMDS, ALDH1B1, OS9, ASAH1, TP53I3, SLC25A1, MAN1A1, DUSP3, DCAF11, AHCY, CAPZB, ANKRD46, POLR3H, SERPINA3, NEK3, ADAT1, FDXR, HNRNPR, GAMT, FASTKD2, SLC39A14, SUMO1,
GSR, ITGA1, FAHD1, APEX1, HACD3, EEF1B2, PROM1, PLIN2, NGRN, KHK, LRRC57, NUCLEOLIN, MSI2, SLC35B3, TMED1, CDR2, CNP, SPR, ARL2BP, AKTIP, ACSL5, ENTPD5, HSP90AB4P, IARS2, CES2,
ABHD10, PREB, DAB2IP, NIPA2, TRAM2, CERS2, INO80C, PHF21A, SCFD2, SURF4, FMNL2, GGCX, COG1, ACADSB, ABAT, MT-CO1, CRYL1, ISOC1, AHDC1, SNX9, PRKCZ, CYB5B, EHHADH, SEC23A, YARS2,
SFXN4, MAN2A1, CLDN1, SENP6, DHRS2, IDH1, MRPL28, STBD1, DAD1, CCNL2, EIF4A2, RPS27L, SDF4, GFPT1, TMT1A, LAMP2, UGDH, ILF2, EPC1, BCCIP, HEATR5A, CNPY2, SULT1A1, MKNK1, SLC41A3,
PTOV1, MRPL16, HAGH, ALG12, NANP, GAS2, UBE2H, TMEM181, MRPS35, AIG1, PRDX5, LIN28B, FABP1, ELMOD2, NDUFS7, MANSC1, BPNT1, GOT1, HYOU1, TUBB4B, MOB2, UTRN, TXNDC15, MCFD2, ERLIN2,
TM9SF1, GTF2IRD1, ZCCHC3, CBR4, ZNF346, PPTC7, SAR1A, AGMAT, CSPP1, S100P, DYNLT1, OGFOD1, NDUFA8, FNDC3B

Gene set: Hepatoma Hep-G2 BTO:0000599 HepG2 R3
